Transcription factor: ZNF175 (zinc finger protein 175)
Species: Homo sapiens
Database: ChEA3 tissue library, other lower GI
Content: genes co-expressed with the factor in samples of this tissue

Co-expressed genes (300):
RBAK, CRYZP1, TRIM23, KLHL7, AEBP2, TAS2R20, TAS2R14, FPGT, CARF, ZNF195, SLC35A5, RUFY2, AACSP1, ELMOD2, RP11-526D8.11, ALG6, ODR4, ZNF510, CARNMT1, PDE6C, RBM41, RBBP9, MIER1, SLC30A6, CDH12P2,
RP11-192M23.1, MAP3K2, WDR35, THAP6, CCNC, PLEKHA8, CHIC1, ORC2, EFCAB7, HCFC2, GNPDA2, CALM2P2, WDR5B, TMEM106B, MTMR7, CACUL1, USP45, ETAA1, ZDHHC21, PEX3, ZNF107, MRPL42, LRRC40, MANEA, ZNF92,
ZBED8, ASB4, ALKBH8, GPR180, RP11-474D14.2, ZNF17, CNEP1R1, TRIM33, NEDD1, ZMYM5, ERO1B, ELOCP19, FEZ2, POGLUT1, ZBTB33, ZNF41, SCRN3, TYW5, ZBTB26, CTC-493P15.2, LTN1, POLI, PTPN4, ZNF260, TIGD7,
MTX3, TRAPPC13, TMX3, IGIP, AC007000.10, NAA30, ARL6, RCOR3, CLOCK, AC069282.6, SOCS4, CBR4, PPP2R2A, STAM2, INTS2, YTHDC2, ZBTB41, ZFAND4, CCNJ, SMARCAD1, RP11-536L3.4, PTAR1, DDHD2, ZFP28, MYSM1,
ZNF443, ERI1, PARP11, EPM2AIP1, SLC25A36, GYPE, RP11-835E18.4, ALG10B, LIG4, SENP6, AKAP11, WDR44, ZNF37BP, SCFD1, RP11-777F6.3, KANSL1L, TAS2R6P, TENT2, INSL4, ZNF84, FAM76B, FBXO11, TRMT13, MTFR1, TUBE1,
NAA16, METTL4, DDX6, ZBTB6, LECT2, MAP4K3, SLC25A40, ZNF354C, ABCA11P, ZNF441, CEPT1, CLHC1, ZNF112, SPIN3, MYNN, ZNF721, ERGIC2, FASTKD3, ZNF670, ZNF25, ZBTB11, ZNF182, SNX14, IFT80, AL596220.1,
TMEM65, GTF2A1, ZNF680, ZNF654, AC026348.1, CEP120, DCAF17, TRAPPC6B, RP13-210D15.8, BLZF1, CCDC83, JMY, ANKRD61, SPATA6, RBM26, PRMT3, ABHD13, RP11-64D22.1, AL354822.1, SAMD3, RP3-382I10.7, HACE1, SLC68A2P, ZNF624, BCLAF1,
LYSMD3, SEPTIN14, MBTD1, TASOR, TMED8, AGL, NHLRC2, NRBF2P5, PDE7A, ZFP69, ICE2, DNAJB14, CHML, CLK4, ZNF326, ZNF780B, YIPF6, ATAD1, ZMYM1, GLYAT, PATE2, FANCM, DIMT1, ZNF420, RB1,
ZFP3, TRUB1, FRS2, GABPA, KLHDC1, NUFIP2, RSPRY1, ZFYVE16, APLF, PAQR3, SYCP2, KLHL28, DCUN1D4, GPR85, ARL13A, RP3-468K18.6, GGNBP1, TAF2, ANGEL2, SNRNP48, IQCB1, CCDC82, CERT1, GUF1, APPBP2,
NFAT5, SMC6, ATG4C, UBA5, ZHX1, CATSPERE, SMC5, CTD-2623N2.3, DCUN1D1, FMR1, MLLT10P1, CTBS, DPP8, ZDHHC17, KLHL9, PRPF40A, AC005517.3, RRH, RANBP6, KATNAL1, SLC36A4, TAF5, UPRT, XPO4, PHC3,
ZNF621, CDC27, SCAF11, RNF138, TRMT1L, ZMPSTE24, TAS2R5, FAM120C, CNOT7, MICU3, NR1D2, OXR1, MARCHF7, PFN1P2, BROX, MAK16, COMMD2, UBA6, ZNF81, SAMD12, BRAF, ZPBP2, SLC25A46, ZNF235, DPY19L2P1,
YOD1, MINDY3, CCNT2, DNAJC25-GNG10, FAR1, SPRTN, MAP4K5, LARP4, NMD3, ATF2, PKN2, MTERF3, EFCAB13, ZNF770, TMEM168, STXBP3, FGFR1OP2, LATS1, PCNX4, RNF139, TMEM184C, ATP11C, UCHL5, MOSPD2, ZNF572
